diflunisal
Homo sapiens, DSigDB

Evidence: PubChem bioassay activity

Targets (3):
- PPARG (peroxisome proliferator activated receptor gamma)
- NFE2L2 (NFE2 like bZIP transcription factor 2): Potency 13.3322 uM
- SLC12A5 (solute carrier family 12 member 5)
